Organism: Homo sapiens
Source: ChEA3 tissue library, all tissues
Content: genes co-expressed with the factor in samples of this tissue

Co-expressed genes (300):
LSM12, SRSF7, SNRNP40, SRSF6, EIF4E, SKP1, MORF4L1, GPN1, DUSP12, GTF2A2, SAAL1, EXOSC3, RP11-506B6.7, UBE2N, TOMM5, MRPL42, SNRPA1, PSMB5, PSMA3, CNOT9, PAK1IP1, SSBP1, NDUFAF4, SRP9, ATG5,
NAA15, SUMO1, PSMC6, PSMD11, ILF2, MAPK1IP1L, PSMB1, NUP54, MRPL47, CDC123, COA1, MED7, PRDX3, DNAJA2, SUMO2, EIF4EP2, RP11-217O12.1, ZNG1A, CXADR, GMNN, AEBP2, RBM8A, H2AZ1, NDUFB6, EIF2S1,
UBE2G1, CCT8, CD200, TIMM10, DCLRE1C, PSMA2, PAFAH1B2, SDHAF3, C6orf62, DGUOK, BRIX1, MPHOSPH10, NUDCD2, SAR1A, OR4F3, MRPL22, PRPF40A, DNTTIP2, TMX1, NIP7, HMGB1, RP11-631M21.7, METTL17, PBDC1, MRPL39,
C3orf38, TMEM60, CASP2, PDHB, MAD2L1, DCAF13, UBE2V2, TAF1B, SRP19, TMEM33, PCMT1, RO60, C4orf46, NOL8, PDS5B, PSMB6, SMN2, ATPAF2, CSTF1, RAB33B, HNRNPR, HAUS1, CCNC, ZFP42, NAE1,
STRAP, RAE1, PSMB2, RIOK2, NOP16, SRSF3, CTD-3006G17.2, NR2C1, PSMD14, CALM2, RAN, EXOSC7, TIMM21, COPS3, YTHDF2, ZNF486, TMEM167A, NOP58, NUP35, INTS12, ACTL6A, PTBP2, PSMA1, ZNF620, IMMP1L,
ANKRD10, BAG4, TFB2M, BTF3L4, BCAS2, GEMIN7, TSG101, SRSF10, SDHD, HPF1, AK6, ZNF286A, CATSPER2P1, TMEM14B, PARP2, LDHB, RRP15, ZNG1B, RP11-33B1.1, PSMB7, MRPL13, UTP6, C1orf52, MIS18A, SNRPC,
CMC1, EEF1E1, TBPL1, ZNF530, PSMB3, EXOSC1, NUDT15, CSNK1A1, CIAPIN1, WDR83OS, RP11-80H18.3, C5orf22, EXOSC9, COPS8, MLLT11, BARD1, SMARCE1, AL022067.1, CRIPTO3, NR6A1, INIP, KLHL7, CHEK2, LTV1, DCPH1,
EIF2S3, ATAD5, VDAC2, FKBP3, MOB4, LSM3, HMGN2, NEK1, MED21, RBBP4, THUMPD1, PWP1, TOE1, MRPL14, MMADHC, BLM, CUTC, PPP6R3, ELOVL6, DDX5, ZNF195, EIF2B4, MRM2, THYN1, DNAJC8,
CHP1, BET1, POLR1C, TAF1L, SKA1, TMEM209, RABEPK, UBE2B, COA4, GPN3, SMN1, SSBP2, PIGW, ZNF860, EIF3I, RPP30, OSTC, LSM5, VRK1, TCAM1P, ORC3, PPIL4, GINS4, DDX10, TRA2A,
EIF1B, TSPYL1, ZNF286B, ZCCHC4, TAF1A, RCHY1, ISCA2, FAM76A, MRPS31P4, TIMM23, POLR2J4, EMC4, EXOSC8, RP4-635E18.9, MRPS17, MOSPD1, NDUFV2P1, ZNF253, RFC3, MTF2, SUCLA2P1, AP006285.1, AP006285.2, ABCE1, DNAJC24,
GINS2, VTA1, GTF2IP11, SLC25A5, JKAMP, CHCHD5, ABCB9, SKA2, TIMM8A, NDUFV2, ANP32E, NUP37, CAMKMT, PCDHGA5, PARPBP, RPF2, PSMC2, CDK7, POMP, PAAF1, MAP7D3, BCCIP, HAT1, RNF34, PSMC1P1,
ARF4, RP11-651P23.4, MRPL55, SAP18, FARSB, SDF2, ING3, TEFM, ODR4, NHP2, HBS1L, MRPL52, TIMM17A, NOL11, TAF9, GRPEL1, NUTF2, MRPL50, RARS2, ATP5F1C, RP11-23E10.4, HARBI1, FANCL, LIN7C, ZC3H15

Transcription factor: TBP (TATA-box binding protein)
